Set: arcopallium
Species: Homo sapiens
Database: Harmonizome dataset TISSUES Text-mining Tissue Protein Expression Evidence Scores
Description: The arcopallium refers to regions of the avian brain which partially overlap regions homologous to the amygdala of mammals. These regions have formerly been referred to as archistriatum, and before this epistriatum or amygdaloid complex, and a recent change of nomenclature has divided the region into the arcopallium and posterior pallial amygdala. (BRENDA Tissue and Enzyme Source Ontology, BTO_0003408)
Set type: tissue
Association: protein-tissue associations from automated text-mining of biomedical literature
Measurement: association by text-mining

Genes (46):
SCAMP1 RPL37 CLEC3B CDH9 LMO3 TBCA CDH7 CDH19 CNTNAP2 RAN ANGPTL6 LSAMP LHX9 AR BDNF EGR1 CDH4 LHX2 TXNL4B APEH GRIN2B GRIK1 GRPR NEFM FMR1
FOS SLC17A6 GRM2 CTNNBIP1 CYP19A1 PVALB SGPL1 GABBR1 GRM1 GRIN2A BRS3 EIF2AK3 DCX MAP4 RBFOX3 TH MAP2 CNR1 MAPT CHAT ACHE
